heart hyperplasia
Mus musculus (genes given as human orthologs), Harmonizome dataset MPO Gene-Phenotype Associations

overdevelopment or increased size of the heart, usually due an increased number of cells (Mammalian Phenotype Ontology, MP_0000275)

Link: http://www.informatics.jax.org/searches/Phat.cgi?id=MP:0000275
Set type: phenotype
Association: gene-phenotype associations from phenotyping studies of knockout mice
Measurement: association by various assays depending on phenotype

Genes (9):
- ABL1 (ABL proto-oncogene 1, non-receptor tyrosine kinase)
- ACKR3 (atypical chemokine receptor 3)
- BRAF (B-Raf proto-oncogene, serine/threonine kinase)
- CDKN1B (cyclin dependent kinase inhibitor 1B)
- CXADR (CXADR cell adhesion molecule)
- DUSP6 (dual specificity phosphatase 6)
- HOPX (HOP homeobox)
- IGF2R (insulin like growth factor 2 receptor)
- TSC2 (TSC complex subunit 2)
